snpc-4 (snRNA-activating protein complex subunit 4 homolog)
Caenorhabditis elegans, TransmiR v3, ChIP-seq

Level 1: binding at a predicted promoter (17):
cel-mir-1828, cel-mir-1830, cel-mir-239a, cel-mir-246, cel-mir-249, cel-mir-273, cel-mir-354, cel-mir-356a, cel-mir-4930, cel-mir-5549, cel-mir-58b, cel-mir-58c, cel-mir-60, cel-mir-794, cel-mir-8192, cel-mir-8196b, cel-mir-84

Level 2: binding at a promoter supported by high-throughput data (2):
cel-mir-2215 cel-let-7
